Organism: Danio rerio
Source: Gene Ontology annotations
Aspect: biological process
Evidence codes: IBA biological aspect of ancestor; ISS sequence or structural similarity

Genes annotated directly (2):
- entr1 (endosome associated trafficking regulator 1): involved in, ISS; IBA
- drc4 (dynein regulatory complex subunit 4): involved in, ISS

GO term: positive regulation of protein localization to cilium
Any process that activates or increases the frequency, rate or extent of protein localization to cilium.
Identifier: GO:1903566
Synonyms: up regulation of protein localization to cilium; up-regulation of protein localization to cilium; upregulation of protein localization to cilium
Parent terms: is a regulation of protein localization to cilium; is a positive regulation of protein localization
Regulates: positively regulates protein localization to cilium
